Monocyte, Bile duct, Cholangiocarcinoma
Homo sapiens, CellMarker 2.0

Cell Ontology: CL:0000576
Papers: PNOC Expressed by B Cells in Cholangiocarcinoma Was Survival Related and LAIR2 Could Be a T Cell Exhaustion Biomarker in Tumor Microenvironment: Characterization of Immune Microenvironment Combining Single-Cell and Bulk Sequencing Technology. Frontiers in immunology 2021 (PMID 33841428)
Tissue: Bile duct
Condition: Cholangiocarcinoma

Marker genes (3):
- CD3D (CD3 delta subunit of T-cell receptor complex): experiment (PMID 33841428)
- CD14 (CD14 molecule): experiment (PMID 33841428)
- CD1D (CD1d molecule): experiment (PMID 33841428)
